# MP_ABNORMAL_SPIKE_WAVE_DISCHARGE

Organism: Mus musculus
Source: MSigDB 2026.2.Mm, Mammalian Phenotype Ontology

anomaly in the characteristic epileptiformic electroencephalographic (EEG) activity detected in generalized absence epilepsy

Members (25):
- Hcn2 (hyperpolarization-activated, cyclic nucleotide-gated K+ 2)
- Cacna1a (calcium channel, voltage-dependent, P/Q type, alpha 1A subunit)
- Scn1a (sodium channel, voltage-gated, type I, alpha)
- Gabra1 (gamma-aminobutyric acid type A receptor subunit alpha 1)
- Atp1a3 (ATPase, Na+/K+ transporting, alpha 3 polypeptide)
- Elavl3 (ELAV like RNA binding protein 3)
- Lhx6 (LIM homeobox protein 6)
- Scn8a (sodium channel, voltage-gated, type VIII, alpha)
- Kcnh3 (potassium voltage-gated channel, subfamily H (eag-related), member 3)
- Ap3d1 (adaptor-related protein complex 3, delta 1 subunit)
- Gnb1 (guanine nucleotide binding protein (G protein), beta 1)
- Celf4 (CUGBP, Elav-like family member 4)
- Grin2d (glutamate receptor, ionotropic, NMDA2D (epsilon 4))
- Adra2a (adrenergic receptor, alpha 2a)
- Slc10a4 (solute carrier family 10 (sodium/bile acid cotransporter family), member 4)
- Ube3a (ubiquitin protein ligase E3A)
- Arx (aristaless related homeobox)
- Otud7a (OTU domain containing 7A)
- Cacna1g (calcium channel, voltage-dependent, T type, alpha 1G subunit)
- Lgi1 (leucine-rich repeat LGI family, member 1)
- Gria4 (glutamate receptor, ionotropic, AMPA4 (alpha 4))
- Gnao1 (guanine nucleotide binding protein, alpha O)
- Hdac4 (histone deacetylase 4)
- Cacna2d2 (calcium channel, voltage-dependent, alpha 2/delta subunit 2)
- Nhlrc1 (NHL repeat containing 1)

Exact source: MP:0008840
